diverticulitis
Rattus norvegicus, Alliance of Genome Resources disease annotations

An intestinal disease characterized by the formation and inflammation of diverticula within the bowel wall.

Identifier: DOID:7475
Synonyms: diverticulitides
Parent terms: is a gastroenteritis; is a intestinal disease; is a Intraabdominal Infections
Child terms with annotated genes: diverticulitis of colon (2)
Evidence codes: IEA electronic annotation

Associated genes (1):
- Slc6a4 (solute carrier family 6 member 4): marker via orthology, IEA based on SLC6A4 (Hsa)

Further genes annotated to more specific terms (2):
- Cd68 (Cd68 molecule)
- Cd163 (CD163 molecule)
